Organism: Homo sapiens
Source: Gene Ontology annotations
Aspect: biological process
Evidence codes: IEA electronic annotation; IMP mutant phenotype; ISS sequence or structural similarity

Genes annotated directly (2):
- ACTN3 (actinin alpha 3): involved in, ISS (happens during transition between fast and slow fiber); IEA
- MIR210 (microRNA 210): involved in, IMP (part of regulation of cellular response to hypoxia) PMID:20436681

GO term: positive regulation of glucose catabolic process to lactate via pyruvate
Any process that activates or increases the frequency, rate or extent of glucose catabolic process to lactate via pyruvate.
Identifier: GO:1904025
Synonyms: positive regulation of glucose fermentation to lactate via pyruvate; positive regulation of homofermentation; positive regulation of homofermentative lactate fermentation; positive regulation of homofermentative pathway; positive regulation of homolactate fermentation; positive regulation of homolactic fermentation
Parent terms: is a positive regulation of catabolic process; is a positive regulation of small molecule metabolic process; is a regulation of glucose catabolic process to lactate via pyruvate
Regulates: positively regulates pyruvate fermentation to lactate
